Organism: Homo sapiens
Source: Rat Genome Database disease ontology annotations
Evidence codes: IAGP association of genotype and phenotype

Genes annotated directly (2):
- TGM5 (transglutaminase 5): IAGP from ClinVar
- CDSN (corneodesmosin): IAGP from OMIM

Disease: peeling skin syndrome 1
A peeling skin syndrome that has material basis in homozygous mutation in the CDSN gene on chromosome 6p21.33.
Identifier: DOID:0070520
Synonyms: generalized inflammatory peeling skin syndrome; inflammatory peeling skin syndrome; peeling skin syndrome type B; PSS1
Parent terms: is a peeling skin syndrome
